Organism: Homo sapiens
Source: Enrichr library IDG Drug Targets 2022
Set type: protein targets of a drug or compound
Resource: https://drugcentral.org/

Genes (40):
ADRA1A ADRA1B ADRA1D ADRA2A ADRA2B ADRA2C AOX1 CHRM1 CHRM2 CHRM3 CHRM4 CHRM5 CYP2D6 DRD1 DRD2 DRD3 GSTP1 HRH1 HRH2 HTR1A HTR1B HTR1D HTR1F HTR2A HTR2B
HTR2C HTR3A HTR3B HTR4 HTR5A HTR6 HTR7 KCNJ6 PGRMC1 SIGMAR1 SLC22A1 SLC6A2 SLC6A3 SLC6A4 TPR

Gene list: Clomipramine
